# rRNA methylation

Organism: Saccharomyces cerevisiae S288C
Source: Gene Ontology annotations
Aspect: biological process
Evidence codes: IBA biological aspect of ancestor; IDA direct assay; IEA electronic annotation; IGI genetic interaction; IMP mutant phenotype; ISM sequence model; TAS traceable author statement

The posttranscriptional addition of methyl groups to specific residues in an rRNA molecule.

Genes annotated directly (47):
- DIM1 (putative dimethyladenosine transferase): involved in, IBA
- EMG1 (18S rRNA pseudouridine methyltransferase): involved in, TAS
- MRM1 (Mrm1p): involved in, IEA
- MRM2 (21S rRNA (uridine2791-2'-O) methyltransferase): involved in, IDA PMID:11867542; IMP PMID:11867542; IMP PMID:14636587; IBA
- NOP1 (rRNA methyltransferase NOP1): involved in, IDA PMID:12215523; IMP PMID:12215523; IMP PMID:8431947; IBA
- NOP2 (rRNA (cytosine-C5-)-methyltransferase NOP2): involved in, TAS
- RRP8 (25S rRNA (adenine645-N1)-methyltransferase): involved in, IMP PMID:23180764; IEA
- SNR13 (ncRNA): involved in, IMP PMID:10024243; ISM PMID:10024243
- SNR24 (ncRNA): involved in, IMP PMID:8674114
- SNR39B (ncRNA): involved in, IMP PMID:10024243; ISM PMID:10024243
- SNR40 (ncRNA): involved in, IMP PMID:10024243; ISM PMID:10024243
- SNR41 (ncRNA): involved in, IMP PMID:10024243; ISM PMID:10024243
- SNR47 (ncRNA): involved in, IMP PMID:10024243; ISM PMID:10024243
- SNR48 (ncRNA): involved in, IMP PMID:10024243; ISM PMID:10024243
- SNR50 (ncRNA): involved in, IMP PMID:10024243; ISM PMID:10024243
- SNR51 (ncRNA): involved in, IMP PMID:10024243; ISM PMID:10024243
- SNR52 (ncRNA): involved in, IMP PMID:10024243; IGI with SPB1 PMID:15546625; IMP PMID:15546625; ISM PMID:10024243
- SNR53 (ncRNA): involved in, IMP PMID:10024243; ISM PMID:10024243
- SNR54 (ncRNA): involved in, IMP PMID:10024243; ISM PMID:10024243
- SNR55 (ncRNA): involved in, ISM PMID:10024243
- SNR56 (ncRNA): involved in, IMP PMID:10024243; ISM PMID:10024243
- SNR57 (ncRNA): involved in, IMP PMID:10024243; ISM PMID:10024243
- SNR58 (ncRNA): involved in, IMP PMID:10024243; ISM PMID:10024243
- SNR59 (ncRNA): involved in, ISM PMID:10024243
- SNR60 (ncRNA): involved in, IMP PMID:10024243; ISM PMID:10024243
- SNR61 (ncRNA): involved in, IMP PMID:10024243; ISM PMID:10024243
- SNR62 (ncRNA): involved in, IMP PMID:10024243; ISM PMID:10024243
- SNR63 (ncRNA): involved in, IMP PMID:10024243; ISM PMID:10024243
- SNR64 (ncRNA): involved in, IMP PMID:10024243; ISM PMID:10024243
- SNR65 (ncRNA): involved in, IMP PMID:10024243; ISM PMID:10024243
- SNR66 (ncRNA): involved in, IMP PMID:10024243; ISM PMID:10024243
- SNR67 (ncRNA): involved in, IMP PMID:10024243; ISM PMID:10024243
- SNR68 (ncRNA): involved in, IMP PMID:10024243; ISM PMID:10024243
- SNR69 (ncRNA): involved in, IMP PMID:10024243; ISM PMID:10024243
- SNR70 (ncRNA): involved in, ISM PMID:10024243
- SNR71 (ncRNA): involved in, IMP PMID:10024243; ISM PMID:10024243
- SNR72 (ncRNA): involved in, IMP PMID:10024243; IDA PMID:9891049; IMP PMID:9891049; ISM PMID:10024243
- SNR73 (ncRNA): involved in, IMP PMID:10024243; IDA PMID:9891049; IMP PMID:9891049; ISM PMID:10024243
- SNR74 (ncRNA): involved in, IMP PMID:10024243; IDA PMID:9891049; IMP PMID:9891049; ISM PMID:10024243
- SNR75 (ncRNA): involved in, IMP PMID:10024243; IDA PMID:9891049; IMP PMID:9891049; ISM PMID:10024243
- SNR76 (ncRNA): involved in, IMP PMID:10024243; IDA PMID:9891049; IMP PMID:9891049; ISM PMID:10024243
- SNR77 (ncRNA): involved in, IMP PMID:10024243; IDA PMID:9891049; IMP PMID:9891049; ISM PMID:10024243
- SNR78 (ncRNA): involved in, IMP PMID:10024243; IMP PMID:18726517; IDA PMID:9891049; IMP PMID:9891049; 1 more
- SNR79 (ncRNA): involved in, IMP PMID:10024243; ISM PMID:10024243
- SNR87 (ncRNA): involved in, IMP PMID:16484372
- SPB1 (27S pre-rRNA (guanosine2922-2'-O)-methyltransferase): involved in, IGI with SNR52 PMID:14636587; IDA PMID:15546625; IGI with SNR52 PMID:15546625; IMP PMID:15546625; 2 more
- YMR265C (uncharacterized protein): involved in, IBA

Further genes annotated to more specific terms (8):
NOP58, BUD23, SNU13, BMT5, TRM112, RCM1, BMT6, NOP56

Identifier: GO:0031167
Parent terms: is a rRNA modification; is a RNA methylation
Child terms with annotated genes: rRNA 2'-O-methylation (6); rRNA base methylation (8)
